Cell type: M1 macrophage, Lung, Non-small Cell Lung Cancer
Species: Homo sapiens
Database: CellMarker 2.0
Cell Ontology: CL:0000863
Papers: Spatial Density and Distribution of Tumor-Associated Macrophages Predict Survival in Non-Small Cell Lung Carcinoma. Cancer research 2020 (PMID 32699134) | M1 hot tumor-associated macrophages boost tissue-resident memory T cells infiltration and survival in human lung cancer. Journal for immunotherapy of cancer 2020 (PMID 32699181)
Tissue: Lung
Condition: Non-small Cell Lung Cancer

Marker genes (7):
- CALHM6 (calcium homeostasis modulator family member 6): experiment (PMID 32699181)
- CD68 (CD68 molecule): experiment (PMID 32699134)
- CXCL10 (C-X-C motif chemokine ligand 10): experiment (PMID 32699181)
- CXCL11 (C-X-C motif chemokine ligand 11): experiment (PMID 32699181)
- CXCL12 (C-X-C motif chemokine ligand 12): experiment (PMID 32699181)
- CXCL9 (C-X-C motif chemokine ligand 9): experiment (PMID 32699181)
- STAT1 (signal transducer and activator of transcription 1): experiment (PMID 32699181)
